Set: PRKCB
Organism: Homo sapiens
Source: Harmonizome dataset KEA Substrates of Kinases
Set type: kinase
Association: substrate-kinase associations from low-throughput or high-throughput phosphoproteomics data
Measurement: association by data aggregation
protein kinase C, beta. Protein kinase C (PKC) is a family of serine- and threonine-specific protein kinases that can be activated by calcium and second messenger diacylglycerol. PKC family members phosphorylate a wide variety of protein targets and are known to be involved in diverse cellular signaling pathways. PKC family members also serve as major receptors for phorbol esters, a class of tumor promoters. Each member of the PKC family has a specific expression profile and is believed to play a distinct role in cells. The protein encoded by this gene is one of the PKC family members. This protein kinase has been reported to be involved in many different cellular functions, such as B cell activation, apoptosis induction, endothelial cell proliferation, and intestinal sugar absorption. Studies in mice also suggest that this kinase may also regulate neuronal functions and correlate fear-induced conflict behavior after stress. Alternatively spliced transcript variants encoding distinct isoforms have been reported. [provided by RefSeq, Jul 2008] (NCBI Entrez Gene Database, 5579)
Link: http://www.ncbi.nlm.nih.gov/gene/5579

Genes (264):
BCKDHA, LGALS3, SP4, ANXA2, CCAR2, SPTBN1, GABRG2, PAK2, RBL2, LBR, PTPN11, TNNI3, CASR, ZMYM2, SCN2A, SYT6, EEF2K, NRGN, CD5, BCLAF1, SNRNP70, TNPO3, PPP1R9B, TOP2A, RIPK1,
NPR2, CAMK2D, KIF22, CFLAR, PRKDC, PPP1CC, LTA4H, CDKN2B, ITGB7, SI, MAD2L1, DCX, SPTAN1, GHRL, MBP, PA2G4, PPARA, SDC2, GAP43, ACTN1, DAB2, DES, CHRM2, NOLC1, FNBP1,
ATF2, RPL10, PPP1R14B, CDC27, WNK1, PTHLH, EPS15L1, EIF6, IBTK, MAPK9, HABP4, CD3G, ORAI1, CYTH2, CASP6, LIMK2, AKT1, MAP4, PTGER4, ERBB2, RGS10, BDKRB2, GRAP2, UBE4B, NUMB,
LMNB1, CYP2C18, CRYBA1, NOX5, MYO3A, GRK2, DLGAP1, DRD1, CTNND2, IFI16, DLGAP2, GABRB2, EPB41, ADD1, GRK1, AICDA, IL2RA, STXBP1, EPB41L3, ITGA2B, NFKB2, RRAD, VASP, GRIK2, PTH2R,
FGA, ITPKA, HSP90AB1, OTUD7B, TNNT2, IRS1, TRRAP, ADD3, VPS72, STK4, FUS, GSK3A, ATXN7, PTPN12, PPP1R1B, SYP, PDE3B, CRYAA, ANK2, TRPV6, AHNAK, PFKFB2, MSN, CAMK2A, GJB1,
AQP2, EIF2AK2, TBC1D4, VIM, ANXA1, MAP3K8, TRPV1, PLEC, CHAT, KCTD12, HMGA1, LIMK1, EIF4E, MARCKSL1, NCOA6, KIT, CTNND1, KLF16, LDHA, PSMA3, GRIN1, VTN, LMNA, PPP1R14A, PIGR,
MSX2, YWHAZ, CRYBA2, EEF1A1, GRK6, OSBPL9, KCNC4, NCF1, HSPB1, TXLNB, UIMC1, ILF3, MAPT, DMXL2, TYR, PCYT1A, SASH3, HNRNPUL1, MS4A1, CDH17, DLGAP4, ITGB2, CNN1, MARCKS, SRRM1,
GFPT1, C5AR1, EMSY, PAPOLB, RHO, TMPO, CTNNB1, SCN4A, GRIN2B, SPAG9, MAP2K5, CCNL1, AP2A1, KCNMA1, GRM5, PRKCB, TP53, CACNB2, DNAJC13, GRIA2, ABCA1, XRCC4, PEBP1, GYS1, NFATC3,
IRF3, ADD2, EDAR, FLNB, HMGB2, P2RY4, CARD11, PEA15, EGFR, PDE4B, GPHN, BSN, RPS6KB2, GSK3B, INCENP, OPRM1, MAP1B, H2BC14, GRK5, ZNF638, VRK1, TSEN2, H1-3, TP73, STMN1,
ARHGAP35, PHKA1, CDK13, TERT, APC, KIR3DL1, CLSPN, ZC3HC1, NPR1, OCLN, BTK, PKP4, FLNA, F2R, PRKCA, CEBPB, SF3B2, CFTR, RANGAP1, SRRM2, EMB, GJA1, ALG2, PCYT1B, STMN2,
CREB1, AAK1, KIR3DS1, BRAF, NR4A1, GFAP, WIPF1, TFEB, MPZ, PRKD2, ANAPC1, BEGAIN, SAFB, RAB11A
